Organism: Homo sapiens
Source: Harmonizome dataset GlyGen Glycosylated Proteins
Set type: glycan
Association: protein-ligand (chemical) associations curated from protein association studies
Measurement: association by literature curation

Genes (12):
ADGRF5 APOB APOD EGFR GGT1 LAMB1 NRG1 ORM1 ORM2 PTPRM SERPINA1 SERPINA3

Gene list: G71560PC
Link: https://glygen.org/glycan/G71560PC
